Signaling by NODAL
Homo sapiens, miEAA, miRPathDB Reactome mature

microRNAs (16):
- hsa-miR-126-3p
- hsa-miR-145-5p
- hsa-miR-146a-5p
- hsa-miR-182-5p
- hsa-miR-18a-5p
- hsa-miR-199a-5p
- hsa-miR-200a-3p
- hsa-miR-203a-3p
- hsa-miR-29b-1-5p
- hsa-miR-323a-3p
- hsa-miR-454-3p
- hsa-miR-590-5p
- hsa-miR-6072
- hsa-miR-6800-5p
- hsa-miR-6802-5p
- hsa-miR-6891-3p
